Organism: Homo sapiens
Source: miEAA, GO Annotations indirect mature

microRNAs (773):
hsa-miR-4475, hsa-miR-299-3p, hsa-miR-133a-3p, hsa-miR-1253, hsa-miR-6751-5p, hsa-miR-4270, hsa-miR-1275, hsa-miR-577, hsa-miR-3150b-3p, hsa-miR-493-5p, hsa-miR-548d-3p, hsa-miR-4478, hsa-miR-514b-3p, hsa-miR-607, hsa-miR-7161-5p, hsa-miR-5590-5p, hsa-miR-199a-5p, hsa-miR-3140-5p, hsa-miR-548h-5p, hsa-miR-6721-5p, hsa-miR-455-3p, hsa-miR-4307, hsa-miR-6872-3p, hsa-miR-6832-3p, hsa-miR-592,
hsa-miR-6893-5p, hsa-miR-593-3p, hsa-miR-513a-5p, hsa-miR-548b-5p, hsa-miR-382-3p, hsa-miR-383-5p, hsa-miR-30d-5p, hsa-miR-6813-5p, hsa-miR-32-5p, hsa-miR-520d-3p, hsa-miR-4670-3p, hsa-miR-6740-5p, hsa-miR-6739-5p, hsa-miR-548n, hsa-miR-5590-3p, hsa-miR-548o-5p, hsa-miR-296-3p, hsa-miR-520c-3p, hsa-miR-4655-5p, hsa-miR-635, hsa-miR-5697, hsa-miR-567, hsa-miR-137-3p, hsa-miR-466, hsa-miR-4428,
hsa-miR-3678-3p, hsa-miR-6505-5p, hsa-miR-510-3p, hsa-miR-1-3p, hsa-miR-490-3p, hsa-miR-1185-2-3p, hsa-miR-1184, hsa-miR-6792-3p, hsa-miR-5190, hsa-miR-4643, hsa-miR-132-3p, hsa-miR-6762-3p, hsa-miR-6720-5p, hsa-miR-302e, hsa-miR-16-5p, hsa-miR-588, hsa-miR-3618, hsa-miR-152-3p, hsa-miR-3916, hsa-miR-150-3p, hsa-miR-181a-5p, hsa-miR-202-3p, hsa-miR-374c-5p, hsa-miR-4720-5p, hsa-miR-520e-3p,
hsa-miR-7159-5p, hsa-miR-6857-5p, hsa-miR-4688, hsa-miR-4635, hsa-miR-7855-5p, hsa-miR-19b-3p, hsa-miR-497-3p, hsa-miR-6733-5p, hsa-miR-520a-3p, hsa-miR-6086, hsa-miR-9-5p, hsa-miR-367-3p, hsa-miR-122b-5p, hsa-miR-6516-5p, hsa-miR-4535, hsa-miR-4310, hsa-miR-7106-5p, hsa-miR-3160-5p, hsa-miR-6789-5p, hsa-miR-211-5p, hsa-miR-4684-5p, hsa-miR-6783-5p, hsa-miR-6882-5p, hsa-miR-4282, hsa-miR-548j-5p,
hsa-miR-23b-3p, hsa-miR-4700-3p, hsa-miR-4697-5p, hsa-miR-5582-5p, hsa-miR-4470, hsa-let-7b-5p, hsa-miR-3617-3p, hsa-miR-92b-3p, hsa-miR-4252, hsa-miR-646, hsa-miR-6715a-3p, hsa-miR-495-5p, hsa-miR-6794-3p, hsa-miR-8060, hsa-miR-6853-3p, hsa-miR-299-5p, hsa-miR-4687-5p, hsa-miR-4698, hsa-miR-7154-5p, hsa-miR-526b-3p, hsa-miR-139-3p, hsa-miR-548as-5p, hsa-miR-3919, hsa-miR-583, hsa-miR-215-5p,
hsa-miR-4723-5p, hsa-miR-4676-5p, hsa-miR-3175, hsa-miR-340-5p, hsa-miR-6760-5p, hsa-miR-449c-5p, hsa-miR-1291, hsa-miR-6774-5p, hsa-miR-675-3p, hsa-miR-885-3p, hsa-miR-4441, hsa-miR-1271-5p, hsa-miR-1305, hsa-miR-1250-3p, hsa-miR-6824-5p, hsa-miR-548a-5p, hsa-miR-29a-5p, hsa-miR-10b-5p, hsa-miR-6768-5p, hsa-miR-450a-2-3p, hsa-miR-130a-3p, hsa-miR-6791-3p, hsa-miR-519b-3p, hsa-miR-4465, hsa-miR-148b-3p,
hsa-miR-4796-3p, hsa-miR-4804-3p, hsa-miR-6833-3p, hsa-miR-6886-3p, hsa-miR-363-5p, hsa-miR-4299, hsa-miR-548x-5p, hsa-miR-548y, hsa-miR-7161-3p, hsa-miR-10b-3p, hsa-let-7d-5p, hsa-miR-548aj-5p, hsa-miR-520b-3p, hsa-miR-1252-5p, hsa-miR-6124, hsa-miR-4691-5p, hsa-miR-4793-3p, hsa-miR-18a-5p, hsa-let-7e-5p, hsa-miR-4456, hsa-miR-658, hsa-miR-129-1-3p, hsa-miR-6729-5p, hsa-miR-34a-3p, hsa-miR-6836-3p,
hsa-miR-3145-5p, hsa-miR-128-3p, hsa-miR-6805-5p, hsa-miR-30a-3p, hsa-miR-4433a-5p, hsa-miR-4656, hsa-miR-6861-3p, hsa-miR-26a-1-3p, hsa-miR-522-3p, hsa-miR-34a-5p, hsa-miR-6780b-5p, hsa-miR-1285-5p, hsa-miR-1292-5p, hsa-miR-4761-5p, hsa-miR-486-3p, hsa-miR-1251-5p, hsa-miR-192-3p, hsa-miR-548f-3p, hsa-miR-4732-5p, hsa-miR-7110-3p, hsa-miR-190a-5p, hsa-miR-4649-3p, hsa-miR-548s, hsa-miR-4771, hsa-miR-579-3p,
hsa-miR-5193, hsa-miR-7-1-3p, hsa-miR-432-3p, hsa-miR-4488, hsa-miR-4638-3p, hsa-miR-186-5p, hsa-miR-33a-3p, hsa-miR-520d-5p, hsa-miR-4315, hsa-miR-3153, hsa-miR-219b-3p, hsa-miR-100-5p, hsa-miR-6893-3p, hsa-miR-4725-3p, hsa-miR-340-3p, hsa-miR-301a-3p, hsa-miR-765, hsa-miR-4776-3p, hsa-miR-1279, hsa-miR-140-5p, hsa-miR-511-3p, hsa-miR-33a-5p, hsa-miR-6738-3p, hsa-miR-7978, hsa-miR-302f,
hsa-miR-503-5p, hsa-miR-302c-3p, hsa-miR-192-5p, hsa-miR-6082, hsa-miR-548ae-3p, hsa-miR-181d-5p, hsa-miR-33b-5p, hsa-miR-3184-5p, hsa-miR-106b-5p, hsa-miR-484, hsa-miR-4696, hsa-miR-4516, hsa-miR-3134, hsa-miR-338-5p, hsa-miR-3681-3p, hsa-miR-3124-3p, hsa-miR-26b-5p, hsa-miR-548k, hsa-miR-185-3p, hsa-miR-2682-5p, hsa-miR-4756-5p, hsa-miR-203a-5p, hsa-miR-500a-5p, hsa-miR-551b-5p, hsa-miR-613,
hsa-miR-454-3p, hsa-miR-664b-3p, hsa-miR-5698, hsa-miR-8063, hsa-miR-548u, hsa-miR-302d-3p, hsa-miR-370-3p, hsa-miR-302c-5p, hsa-miR-4641, hsa-miR-181b-5p, hsa-miR-4795-5p, hsa-let-7a-5p, hsa-miR-19a-3p, hsa-miR-330-3p, hsa-miR-30a-5p, hsa-miR-4510, hsa-miR-6745, hsa-miR-1321, hsa-miR-6829-3p, hsa-miR-363-3p, hsa-miR-4271, hsa-miR-410-3p, hsa-miR-5681a, hsa-miR-7850-5p, hsa-miR-145-3p,
hsa-miR-151b, hsa-miR-7-5p, hsa-miR-27b-5p, hsa-miR-147a, hsa-miR-548as-3p, hsa-miR-182-5p, hsa-miR-5695, hsa-miR-30c-5p, hsa-miR-874-5p, hsa-miR-96-5p, hsa-let-7g-5p, hsa-miR-130b-3p, hsa-miR-195-5p, hsa-miR-548ah-3p, hsa-miR-4434, hsa-miR-214-5p, hsa-miR-580-3p, hsa-miR-1976, hsa-miR-2115-5p, hsa-miR-185-5p, hsa-miR-7-2-3p, hsa-miR-3650, hsa-miR-30c-2-3p, hsa-miR-3606-5p, hsa-miR-6891-5p,
hsa-miR-212-3p, hsa-miR-15a-5p, hsa-miR-508-5p, hsa-miR-6884-5p, hsa-miR-3127-3p, hsa-miR-194-5p, hsa-miR-5090, hsa-miR-3174, hsa-miR-127-3p, hsa-miR-1277-5p, hsa-miR-144-3p, hsa-miR-627-3p, hsa-miR-6771-3p, hsa-miR-3622b-3p, hsa-let-7c-3p, hsa-miR-660-3p, hsa-let-7a-2-3p, hsa-miR-4672, hsa-miR-6847-5p, hsa-miR-6859-5p, hsa-miR-6895-3p, hsa-miR-376c-3p, hsa-miR-4639-5p, hsa-miR-4768-3p, hsa-miR-4260,
hsa-miR-6127, hsa-miR-6754-5p, hsa-miR-744-5p, hsa-miR-524-5p, hsa-miR-331-3p, hsa-miR-25-3p, hsa-miR-4683, hsa-miR-339-5p, hsa-miR-548av-5p, hsa-miR-6129, hsa-miR-7159-3p, hsa-miR-1185-1-3p, hsa-let-7f-2-3p, hsa-miR-6130, hsa-miR-143-3p, hsa-miR-15b-5p, hsa-miR-4739, hsa-miR-4659b-5p, hsa-miR-548f-5p, hsa-miR-4539, hsa-miR-124-3p, hsa-miR-5572, hsa-miR-6763-5p, hsa-miR-145-5p, hsa-miR-6827-3p,
hsa-miR-6778-3p, hsa-miR-548z, hsa-miR-139-5p, hsa-miR-4722-5p, hsa-miR-3612, hsa-miR-548ab, hsa-let-7g-3p, hsa-miR-21-3p, hsa-miR-6085, hsa-miR-93-5p, hsa-miR-892c-3p, hsa-miR-6887-3p, hsa-miR-224-3p, hsa-miR-320a-3p, hsa-miR-3190-3p, hsa-miR-6749-3p, hsa-miR-6831-5p, hsa-miR-548c-3p, hsa-miR-548e-5p, hsa-miR-101-3p, hsa-miR-512-3p, hsa-miR-575, hsa-miR-1287-3p, hsa-miR-548ae-5p, hsa-miR-99b-5p,
hsa-miR-1207-5p, hsa-miR-6824-3p, hsa-miR-7162-5p, hsa-miR-107, hsa-miR-6776-3p, hsa-miR-548am-3p, hsa-miR-329-3p, hsa-miR-369-3p, hsa-miR-223-5p, hsa-miR-548aa, hsa-miR-196a-5p, hsa-miR-3662, hsa-miR-487a-3p, hsa-miR-4802-3p, hsa-miR-548au-5p, hsa-miR-4680-5p, hsa-miR-630, hsa-miR-4257, hsa-miR-6818-3p, hsa-miR-424-5p, hsa-miR-3935, hsa-miR-155-5p, hsa-miR-6873-3p, hsa-miR-582-5p, hsa-miR-4789-5p,
hsa-miR-548az-5p, hsa-miR-17-5p, hsa-miR-6853-5p, hsa-miR-548ac, hsa-miR-6746-5p, hsa-miR-3667-3p, hsa-miR-1298-5p, hsa-miR-8064, hsa-miR-196b-5p, hsa-miR-27b-3p, hsa-miR-596, hsa-miR-940, hsa-miR-552-5p, hsa-miR-548ad-5p, hsa-miR-602, hsa-miR-4719, hsa-miR-125b-5p, hsa-miR-3614-3p, hsa-miR-4797-3p, hsa-miR-548h-3p, hsa-miR-5580-3p, hsa-miR-3180-5p, hsa-miR-670-3p, hsa-miR-301b-3p, hsa-miR-376a-3p,
hsa-miR-8054, hsa-miR-6803-5p, hsa-miR-548q, hsa-miR-6838-5p, hsa-miR-181c-5p, hsa-miR-4784, hsa-miR-5699-5p, hsa-miR-375-3p, hsa-miR-320c, hsa-miR-1304-3p, hsa-miR-4729, hsa-miR-4435, hsa-let-7a-3p, hsa-miR-200a-3p, hsa-miR-6756-3p, hsa-miR-548ak, hsa-miR-488-5p, hsa-miR-3065-5p, hsa-let-7f-5p, hsa-miR-3666, hsa-miR-659-5p, hsa-miR-5696, hsa-miR-548ay-5p, hsa-miR-576-3p, hsa-miR-519a-3p,
hsa-miR-4710, hsa-miR-125b-2-3p, hsa-miR-548aj-3p, hsa-miR-2277-5p, hsa-miR-7844-5p, hsa-miR-6743-5p, hsa-miR-603, hsa-miR-3613-3p, hsa-miR-6873-5p, hsa-miR-1910-3p, hsa-miR-548bb-3p, hsa-miR-6758-5p, hsa-miR-548c-5p, hsa-miR-8085, hsa-miR-3173-3p, hsa-miR-204-5p, hsa-miR-373-3p, hsa-miR-324-5p, hsa-miR-1193, hsa-miR-6817-3p, hsa-miR-2392, hsa-miR-4727-5p, hsa-miR-191-5p, hsa-miR-4762-3p, hsa-miR-877-5p,
hsa-miR-561-3p, hsa-miR-34b-5p, hsa-miR-4639-3p, hsa-miR-138-5p, hsa-miR-6133, hsa-miR-548w, hsa-miR-1252-3p, hsa-miR-3613-5p, hsa-miR-5703, hsa-miR-6867-5p, hsa-miR-4668-5p, hsa-miR-2467-3p, hsa-miR-4649-5p, hsa-miR-5011-5p, hsa-miR-95-5p, hsa-miR-21-5p, hsa-miR-4423-3p, hsa-miR-6833-5p, hsa-miR-652-3p, hsa-miR-5699-3p, hsa-miR-24-3p, hsa-miR-223-3p, hsa-miR-20a-5p, hsa-miR-302a-3p, hsa-miR-1267,
hsa-miR-4789-3p, hsa-miR-4676-3p, hsa-miR-3163, hsa-miR-10a-5p, hsa-miR-4286, hsa-miR-7160-5p, hsa-miR-514a-3p, hsa-miR-1227-3p, hsa-miR-548ah-5p, hsa-miR-4302, hsa-miR-4701-5p, hsa-miR-4799-3p, hsa-miR-520a-5p, hsa-miR-129-5p, hsa-miR-6770-5p, hsa-miR-206, hsa-miR-196a-3p, hsa-miR-449b-3p, hsa-miR-6715b-3p, hsa-miR-548x-3p, hsa-miR-4695-5p, hsa-miR-6804-5p, hsa-miR-1226-3p, hsa-miR-548i, hsa-miR-5001-3p,
hsa-miR-6732-3p, hsa-miR-5582-3p, hsa-miR-7111-5p, hsa-miR-4763-3p, hsa-miR-6808-5p, hsa-miR-4768-5p, hsa-miR-6511a-5p, hsa-miR-548t-5p, hsa-miR-6731-5p, hsa-miR-29b-3p, hsa-miR-4665-5p, hsa-miR-6871-5p, hsa-miR-548az-3p, hsa-miR-3929, hsa-miR-497-5p, hsa-miR-329-5p, hsa-miR-4482-3p, hsa-miR-98-5p, hsa-miR-92a-3p, hsa-miR-3691-3p, hsa-miR-2110, hsa-miR-451b, hsa-miR-6499-3p, hsa-miR-125a-3p, hsa-miR-548at-5p,
hsa-miR-4287, hsa-miR-6716-5p, hsa-miR-3622a-3p, hsa-miR-5589-3p, hsa-miR-4328, hsa-miR-3200-3p, hsa-miR-5571-5p, hsa-miR-4657, hsa-miR-574-5p, hsa-miR-432-5p, hsa-miR-7158-3p, hsa-miR-5588-5p, hsa-miR-423-5p, hsa-miR-4750-3p, hsa-miR-6884-3p, hsa-miR-2681-5p, hsa-miR-4786-3p, hsa-miR-766-3p, hsa-miR-3200-5p, hsa-miR-766-5p, hsa-miR-548am-5p, hsa-miR-7703, hsa-miR-548aw, hsa-let-7i-5p, hsa-miR-4491,
hsa-miR-378a-3p, hsa-miR-217-5p, hsa-miR-335-5p, hsa-miR-4531, hsa-miR-22-3p, hsa-miR-3622b-5p, hsa-miR-6512-3p, hsa-miR-190b-5p, hsa-miR-548d-5p, hsa-miR-526b-5p, hsa-miR-20b-5p, hsa-miR-494-3p, hsa-miR-106a-5p, hsa-miR-26b-3p, hsa-miR-548a-3p, hsa-let-7c-5p, hsa-miR-214-3p, hsa-miR-3166, hsa-miR-1180-3p, hsa-miR-448, hsa-miR-548l, hsa-miR-4786-5p, hsa-miR-4276, hsa-miR-3926, hsa-miR-8485,
hsa-miR-3125, hsa-miR-3927-3p, hsa-miR-559, hsa-miR-205-5p, hsa-miR-4279, hsa-miR-3148, hsa-miR-3646, hsa-miR-30b-5p, hsa-miR-578, hsa-miR-297, hsa-miR-1827, hsa-miR-141-3p, hsa-miR-4473, hsa-miR-6818-5p, hsa-miR-4755-3p, hsa-miR-4537, hsa-miR-3609, hsa-miR-597-5p, hsa-miR-6734-3p, hsa-miR-362-3p, hsa-miR-190a-3p, hsa-miR-1237-5p, hsa-miR-142-3p, hsa-miR-4726-5p, hsa-miR-7845-5p,
hsa-miR-195-3p, hsa-miR-31-5p, hsa-miR-3150a-3p, hsa-miR-570-3p, hsa-miR-6765-3p, hsa-miR-525-5p, hsa-miR-122b-3p, hsa-miR-4764-5p, hsa-miR-154-3p, hsa-miR-377-5p, hsa-miR-302b-3p, hsa-miR-516b-3p, hsa-miR-548bb-5p, hsa-miR-6779-3p, hsa-miR-6856-5p, hsa-miR-650, hsa-miR-1297, hsa-miR-1206, hsa-miR-625-3p, hsa-miR-125a-5p, hsa-miR-1294, hsa-miR-4500, hsa-miR-555, hsa-miR-3158-5p, hsa-miR-27a-3p,
hsa-miR-15b-3p, hsa-miR-30e-5p, hsa-miR-4421, hsa-miR-4508, hsa-miR-224-5p, hsa-miR-625-5p, hsa-miR-1-5p, hsa-miR-4256, hsa-miR-3117-5p, hsa-miR-129-2-3p, hsa-miR-6870-5p, hsa-miR-142-5p, hsa-miR-3149, hsa-miR-7109-5p, hsa-miR-183-5p, hsa-miR-1306-5p, hsa-miR-618, hsa-miR-4458, hsa-miR-6810-5p, hsa-miR-103a-3p, hsa-miR-548aq-3p, hsa-miR-409-3p, hsa-miR-1273h-3p, hsa-miR-590-3p, hsa-miR-548ap-5p,
hsa-miR-210-3p, hsa-miR-4640-5p, hsa-miR-221-3p, hsa-miR-4790-5p, hsa-miR-649, hsa-miR-4433b-5p, hsa-miR-544a, hsa-miR-216a-3p, hsa-miR-3658, hsa-miR-548j-3p, hsa-miR-4800-5p, hsa-miR-6775-5p, hsa-miR-6885-3p, hsa-miR-7157-5p, hsa-miR-133b, hsa-miR-99a-5p, hsa-miR-153-5p, hsa-miR-4262, hsa-miR-3191-5p, hsa-let-7i-3p, hsa-miR-3190-5p, hsa-miR-548ar-3p, hsa-miR-3616-5p, hsa-miR-5586-3p, hsa-miR-151a-5p,
hsa-miR-4525, hsa-miR-548e-3p, hsa-miR-3529-3p, hsa-miR-4278, hsa-miR-5010-5p, hsa-miR-4687-3p, hsa-miR-6771-5p, hsa-miR-548ap-3p, hsa-miR-6084, hsa-miR-885-5p, hsa-miR-7515, hsa-miR-548aq-5p, hsa-miR-6849-3p, hsa-miR-520f-3p, hsa-miR-122-5p, hsa-miR-573, hsa-miR-452-5p, hsa-miR-4667-3p, hsa-miR-4511, hsa-miR-489-3p, hsa-miR-485-5p, hsa-miR-125b-1-3p, hsa-miR-26a-5p, hsa-miR-3177-5p, hsa-miR-539-5p,
hsa-miR-505-5p, hsa-miR-518c-5p, hsa-miR-486-5p, hsa-miR-665, hsa-miR-4720-3p, hsa-miR-921, hsa-miR-548t-3p, hsa-miR-492, hsa-miR-372-3p, hsa-miR-516a-3p, hsa-miR-519c-3p, hsa-miR-4766-5p, hsa-miR-629-3p, hsa-miR-3941, hsa-miR-6727-5p, hsa-miR-222-3p, hsa-miR-5681b, hsa-miR-655-3p, hsa-miR-365a-3p, hsa-miR-5003-5p, hsa-miR-5007-3p, hsa-miR-1468-3p, hsa-miR-3187-3p, hsa-miR-324-3p, hsa-miR-4295,
hsa-miR-548ar-5p, hsa-miR-338-3p, hsa-miR-5008-5p, hsa-miR-519d-3p, hsa-miR-5684, hsa-miR-4685-3p, hsa-miR-377-3p, hsa-miR-6809-3p, hsa-miR-6764-3p, hsa-miR-422a, hsa-miR-361-3p, hsa-miR-4781-3p, hsa-miR-203a-3p, hsa-miR-4659a-5p, hsa-miR-4772-5p, hsa-miR-16-2-3p, hsa-miR-548g-5p, hsa-miR-8071, hsa-miR-342-3p, hsa-miR-218-5p, hsa-miR-502-5p, hsa-miR-3690, hsa-miR-7151-5p

microRNA set: cellular response to glucose stimulus (GO:0071333)
